Relations of Homo sapiens HNRNPCL3 in curated interaction databases, through Pathway Commons

HNRNPCL3 interacts with AURKB (BioGRID) [PMID 31586073]; CIT (BioGRID) [PMID 31586073]; DYRK2 (IntAct) [PMID 32707033]; IFI16 (BioGRID) [PMID 31665637]; KIF14 (BioGRID) [PMID 31586073]; KIF20A (BioGRID) [PMID 31586073]; MAP4K4 (BioGRID) [PMID 32640226]; METTL18 (BioGRID) [PMID 23349634]; MINK1 (BioGRID) [PMID 32640226]; MST1R (IntAct/BioGRID) [PMID 35384245]; RBM39 (BioGRID) [PMID 28302793]; RECQL4 (BioGRID) [PMID 29229926]; RPL4 (BioGRID) [PMID 35271311].